# cellular organofluorine metabolic process (GO:0090346)

Organism: Homo sapiens
Source: miEAA, GO Annotations indirect mature

microRNAs (4):
- hsa-miR-335-5p
- hsa-miR-671-5p
- hsa-miR-92a-3p
- hsa-miR-214-3p
